Organism: Caenorhabditis elegans
Source: WormEnrichr library Coexpression Predicted GO Biological Process 2018
Set type: genes predicted for the term from their co-expression with genes already linked to it

Genes (177):
aagr-1, abt-2, abt-4, AC3.5, ace-2, act-1, act-5, adt-2, aldo-1, alh-8, alp-1, aman-3, apy-1, aqp-7, asb-2, asp-2, asp-5, B0303.11, bar-1, bas-1, bcat-1, bli-3, C01B10.3, C04E12.4, C14H10.3,
C18B2.5, C31H5.6, C37C3.2, C38H2.2, camt-1, catp-7, ccch-1, ceh-18, cept-1, copb-1, cpna-1, cpz-2, csq-1, ctsa-2, ctsa-3.1, daf-12, deb-1, dhcr-24, dlk-1, dpyd-1, eat-17, ech-5, eef-1A.2, eelo-2, egl-8,
elo-3, emb-9, eps-8, erm-1, F02D8.4, F56F10.1, fbl-1, fozi-1, fshr-1, gas-1, gba-1, gck-3, gcp-2.1, gcy-12, gcy-28, glna-1, glo-4, gly-5, gon-1, got-1.2, gpd-2, gpd-3, gta-1, gtl-1, haf-4,
haf-9, hif-1, him-4, hpd-1, inx-16, itr-1, K02F3.2, kcc-1, kcc-2, kin-1, kin-2, klf-1, let-805, lev-11, lfe-2, ltah-1.2, mans-2, mbl-1, mca-2, mca-3, men-1, mlc-1, mlc-2, mlt-7, mrp-1,
mrp-3, mup-2, mxl-3, myo-3, ncr-1, nep-2, nhl-1, nhr-85, nhx-2, nhx-8, nkb-1, nkb-3, nuo-5, oatr-1, pat-12, pat-2, pbo-4, pcp-1, pcp-2, pcp-3, pcp-4, pde-6, pept-1, pept-3, pgp-10,
pgp-3, pmt-1, pod-2, prdh-1, pxl-1, R07E3.1, rack-1, rhr-1, rig-6, saeg-1, sdha-1, sec-23, sma-10, sma-5, smp-2, snf-3, spl-1, srdh-1, strt-10, T16G12.1, tank-1, tat-2, tax-6, tdo-2, tnt-2,
tpa-1, tpi-1, trak-1, twk-34, twk-8, unc-15, unc-22, unc-52, unc-54, unc-82, vab-19, vglu-2, vha-16, vha-20, vha-5, vha-6, Y16B4A.2, Y32F6A.4, Y32F6B.1, Y47G6A.19, Y47G6A.5, Y70G10A.3, Y7A5A.1, Y92H12A.2, ZC434.9,
zipt-13, zipt-2.1

Gene list: energy coupled proton transmembrane transport, against electrochemical gradient (GO:0015988)
